Organism: Homo sapiens
Source: GenCC gene-disease validity submissions

Genes (1):
- CASR (calcium sensing receptor): definitive (autosomal dominant, ClinGen) PMID:7493018 PMID:7717399; strong (autosomal dominant, Genomics England PanelApp) PMID:19423559; definitive (autosomal dominant, Illumina) PMID:7493018 PMID:7726161; strong (autosomal dominant, Labcorp Genetics (formerly Invitae)) PMID:8675635 PMID:21986511; 1 more

Disease: familial hypocalciuric hypercalcemia 1
Identifier: MONDO:0007791
